# NONMMUG039739

Organism: Mus musculus
Source: miEAA, NPInter mature

microRNAs (22):
- mmu-miR-106a-5p
- mmu-miR-106b-5p
- mmu-miR-1192
- mmu-miR-17-5p
- mmu-miR-191-5p
- mmu-miR-19b-3p
- mmu-miR-20a-5p
- mmu-miR-20b-5p
- mmu-miR-291a-3p
- mmu-miR-294-3p
- mmu-miR-295-3p
- mmu-miR-301a-3p
- mmu-miR-301b-3p
- mmu-miR-302b-3p
- mmu-miR-302c-3p
- mmu-miR-302d-3p
- mmu-miR-335-5p
- mmu-miR-495-3p
- mmu-miR-6383
- mmu-miR-6410
- mmu-miR-7220-3p
- mmu-miR-93-5p
